Annular Pancreas
Homo sapiens, Harmonizome dataset DisGeNET Gene-Disease Associations

A congenital anomaly in which the pancreas completely (or sometimes incompletely) encircles the second portion of duodenum and occasionally obstructs the more proximal duodenum. (Human Phenotype Ontology, HP_0001734)

Link: https://www.disgenet.org/browser/0/1/0/C0149955
Set type: disease
Association: gene-disease associations curated from genetic association studies
Measurement: genetic association by data aggregation from genome-wide association and other genetic association studies

Genes (19):
MYCN, FLI1, PDX1, SETBP1, STRA6, RERE, RECQL4, GDF1, FOXF1, KCNAB2, SPINK1, SKI, GABRD, IHH, RARB, UTRN, RFX6, SIK3, PRDM16
